Organism: Homo sapiens
Source: Harmonizome dataset GeneRIF Biological Term Annotations
Set type: biological term
Association: gene-biological term associations from literature-supported statements describing functions of genes
Measurement: association by literature curation

Genes (35):
ADIPOQ, APOBEC3G, ATM, BPI, CAMP, CAT, CD163, CSF2, DEFA5, DEFB104A, DEFB4A, EGFR, ERVK-7, F2RL1, FCN2, FPR2, HNRNPU, IL17A, IL22, IRGM, LY96, MARCO, MBL2, NFE2L2, NOD1,
PI3, PPARG, RNASEL, SLPI, SOD2, TLR4, TP53, UCP2, USP19, WFDC2

Gene list: defence
